Organism: Homo sapiens
Source: Enrichr library Tabula Sapiens
Set type: marker genes of a cell type
Resource: https://tabula-sapiens-portal.ds.czbiohub.org/

Genes (100):
AIF1, ATP5F1E, B2M, CD74, CEBPD, COTL1, CST3, CYBA, EEF1A1, FAU, FCER1G, FOS, FTH1, FTL, GAPDH, GPX1, HLA-B, HLA-DRA, IFITM3, KLF6, LGALS1, LYZ, MT-ATP6, MT-CO1, MT-CO2,
MT-CO3, MT-CYB, MT-ND3, MT-ND4, MYL6, NACA, NFKBIA, OAZ1, PFN1, PTMA, RACK1, RPL11, RPL12, RPL14, RPL15, RPL18, RPL18A, RPL19, RPL21, RPL26, RPL28, RPL29, RPL30, RPL32, RPL34,
RPL35A, RPL36, RPL37, RPL37A, RPL39, RPL41, RPL5, RPL6, RPL7A, RPL8, RPL9, RPLP0, RPLP1, RPLP2, RPS13, RPS14, RPS15, RPS15A, RPS18, RPS19, RPS2, RPS21, RPS23, RPS24, RPS26,
RPS27, RPS27A, RPS28, RPS29, RPS3, RPS3A, RPS4X, RPS6, RPS7, RPS8, RPS9, S100A10, S100A11, S100A4, S100A6, S100A8, S100A9, SERF2, SH3BGRL3, TMSB10, TMSB4X, TPT1, TYROBP, UBA52, VIM

Gene set: Bone Marrow-macrophage
